# nuclear envelope

Organism: Homo sapiens
Source: miEAA, miRPathDB GO Cellular component mature

microRNAs (27):
- hsa-let-7b-5p
- hsa-miR-101-3p
- hsa-miR-103a-3p
- hsa-miR-1229-3p
- hsa-miR-1296-5p
- hsa-miR-149-5p
- hsa-miR-15b-5p
- hsa-miR-16-5p
- hsa-miR-181b-5p
- hsa-miR-193b-3p
- hsa-miR-195-5p
- hsa-miR-205-5p
- hsa-miR-30c-5p
- hsa-miR-31-3p
- hsa-miR-340-5p
- hsa-miR-34a-5p
- hsa-miR-4436b-3p
- hsa-miR-4632-5p
- hsa-miR-484
- hsa-miR-5586-3p
- hsa-miR-615-3p
- hsa-miR-649
- hsa-miR-6735-5p
- hsa-miR-6831-3p
- hsa-miR-6886-5p
- hsa-miR-7843-5p
- hsa-miR-92a-3p
